# HBP1 (HMG-box transcription factor 1)

Organism: Homo sapiens
Source: ChEA3 tissue library, prostate
Content: genes co-expressed with the factor in samples of this tissue

Co-expressed genes (300):
KLHL24, CREBRF, AFTPH, SERINC1, PJA2, TBC1D15, RRAGD, FCHO2, HECA, RB1CC1, COG5, AUH, C9orf72, ANKRA2, FAAH2, LMBRD1, SMIM14, KDM7A, PCMTD1, TMEM106B, LAMTOR3, UBR2, IRF2, KLF3, PGM3,
MED23, CCDC28A, IFNGR1, SAT1, CLK4, GSAP, RNF141, ARHGAP12, MKRN1, PHF3, UTY, KDM3A, SNX13, WASL, ARFGAP3, TENT5A, CACNA2D1, RNF170, MAP3K5, TXNDC16, PEX1, OFD1, RNF144B, SESTD1, BACH1,
JMY, POLB, EIF4A2, ZBTB10, RBL2, PNPLA8, PEX13, CYLD, FBXL3, RNF103, WDR48, STX7, YPEL5, RNF146, PNRC1, PELI1, ZNF394, FBXO32, WTAP, SH3BGRL2, TAB2, USP53, SNX9, RAPGEF2, FNTA,
MYO5B, NR1D2, STAM2, TCP11L2, DENND4C, CTSO, NIPAL2, PIBF1, FNIP1, SH3YL1, GPCPD1, DAZAP2, ZNF117, NFIL3, ZNF292, GNAQ, GPBP1, KDM4C, RNF19A, HSD17B11, BRAF, DNAJC3, CAMK2D, ELP2, CLDND1,
BEX4, RAB3IP, NEBL, DENND11, VPS36, LMBR1, TMEM168, MAP3K1, VPS41, ITM2B, MORC3, LPAR6, RICTOR, FBXL4, ATP6V1G1, MIA2, SLC35A1, KIF13B, DMTF1, MTUS1, RHBDD1, ATP8B1, CRBN, TRIM2, TMEM50B,
RARS2, PHF10, TMEM87B, SMAD4, MYLIP, B2M, WSB1, CLIC6, CCSER1, ELF1, GAB1, BKGD, PPP4R3B, ARHGEF37, UNC13B, TMEM178B, TM9SF2, ZNF638, TMF1, CCNL1, SGMS1, SMPDL3A, PIK3CA, XRN1, PDE4B,
TRAPPC11, UBE2J1, SGMS2, NAMPT, ABI1, NDFIP1, SATB1, TTC17, CCNDBP1, REV1, NBR1, ARHGAP26, COG3, DOP1A, FRMD4B, SLC7A2, IL20RA, IL7, LRRC1, SPIDR, AHCYL2, FEM1B, CCDC186, CD46, CYP39A1,
MPP7, TSPAN8, RNF13, GFPT1, BLTP1, PTPRB, TSC22D1, BET1, PUM2, ZNF254, IFNGR2, MARCHF6, RESF1, IL6ST, LRRC4, TMEM165, DDX3Y, CTNND1, LIPH, BCL2, LARP1B, RAB33B, AKAP9, EIF4E3, FBXO25,
LURAP1L, RAB27B, CDC50B, USO1, SOS1, ENPP5, PIGA, RHOQ, UBE2D3, ZNF704, HES1, RAB5A, STK17B, CCNG2, ZNF226, SENP7, PARP8, SLC2A12, ZFAND5, STON1, SOD2, RNF149, MXD1, IRF2BP2, INSR,
MFSD6, GARRE1, RASA2, CDC50A, APPL2, ERCC5, POLI, SELENOP, KMT2E, NCOA3, MAP4K3, RSPH3, ZNF69, PPM1B, PYROXD1, PELI2, GRHL1, ATG5, FBXO7, ELF2, IFT57, ODR4, TUT7, CLIC5, TET2,
SLC17A5, ZNF224, PPM1L, RNASEL, CNOT4, SALL3, TRIM4, ARB2A, NEURL3, ZFP3, PCDHB10, ARRDC3, SETX, ADD3, ANKRD36C, ZNF880, CHMP2B, FHIP1A, PLCB1, TENT2, LRRFIP2, PARM1, MTMR10, PRLR, ZNF140,
LGALS8, SERAC1, IKZF2, IFRD1, NR3C2, FAM135A, ZNF253, ERV3-1, FOXO1, CENPC, ASAH1, SYNJ2, ARHGEF3, ACSL5, RRAGB, DPY19L3, ZDHHC21, SMARCA2, CAPN7, CD2AP, UBA5, ANKRD50, AFDN, PBX3, SNX25
